Organism: Homo sapiens
Source: Enrichr library Virus-Host PPI P-HIPSTer 2020
Set type: human proteins that interact, or are predicted to interact, with a virus or viral protein
Resource: http://phipster.org/

Genes (21):
YWHAH, ESR1, STAT1, PCNA, ATM, YWHAZ, BAG3, AHCY, FN1, SFN, YWHAG, YWHAE, CDK2, GRB2, YWHAQ, RB1, YWHAB, BRCA1, EXO1, SRC, GSK3B

Set: Papiine alphaherpesvirus 2 tegument host shutoff protein (gene: UL41)
